Organism: Homo sapiens
Source: Biocyc, Enrichment Map gene sets

Genes (4):
HOGA1, ALDH4A1, PRODH2, GOT2

Pathway: trans-4-hydroxy-L-proline degradation
Identifier: HYDROXYPRODEG-PWY
